GOMF_STRUCTURAL_CONSTITUENT_OF_RIBOSOME
Mus musculus, MSigDB 2026.2.Mm, GO molecular function

structural constituent of ribosome

Exact source: GO:0003735

Members (203):
Rpl17, Rpl26, Mrps34, n-R5s58, Rplp1, n-R5s211, Mrpl22, Rps6, Mrps5, Rps16, Gadd45gip1, Mrpl51, n-R5s195, n-R5s109, Mrps25, Rpl4, Rpl27rt, n-R5s5, n-R5s33, Ubc, Rpl7a, Rpl3, Rpl34, Mrps35, Rpl27,
Rps25, Mrps2, Mrpl57, mt-Rnr1, n-R5s2, Mrps22, Rps3, Mrpl27, Rplp1rt, Mrps9, Rpl15, Rps7, Mrpl33, n-R5s115, Mrpl21, n-R5s60, Rpl23, Mrps17, Mrpl10, n-R5s151, Rpl38, n-R5s13, Rpl5, Rpl21, Rps17,
Rps26, Uba52, Mrpl36, Rpl22, n-R5s1, Rpl9, n-R5s92, n-R5s88, Rpl13a, Rps28, Fau, Rpl32-ps1, n-R5s71, Mrpl9, Mrpl15, Rpl10a, Rpl7, Rps13, Srbd1, Rps4x, Mrpl47, n-R5s173, Rpl10, Rps19, Rpl36a,
Rps15, Rpl32, Gm6525, Rps5, Rps8, Rpl19, Rpsa, Rps2, Mrps6, Rpl8, n-R5s93, Rps12, Mrpl45, n-R5s7, Dap3, Rpl14, Mrpl16, Mrpl11, Rpl18a, Rps20, Rps15a, Rps27, Rpl37, n-R5s209, Mrpl54,
Mrpl18, Rpl36, Rpl27a, n-R5s64, n-R5s41, Mrpl46, Rps27a, Mrpl13, Rpl22l1, Rps23, Rpl6, Mrpl4, n-R5s162, Mrps10, Rps9, Mrpl37, Mrps21, Rps11, n-R5s86, Mrps18a, n-R5s194, Mrps30, Isg15, Rpl35, Rpl29,
n-R5s65, Rpl11, Mrpl32, n-R5s127, Mrpl52, Mrpl24, Mrps7, Mrps18c, Rpl31, n-R5s204, n-R5s152, Mrpl35, Ubb, Rps29, Rplp0, Mrpl30, Rps27l, n-R5s25, Mrps31, Rplp2, Rpl30, n-R5s12, Mrps24, Mrpl34, Rpl39,
Mrps16, Mrpl41, Rps3a1, Mrps28, Rpl28, Mrpl28, Mrpl17, n-R5s136, Rpl41, Mrpl49, Rpl7l1, n-R5s28, Rpl10l, n-R5s185, Rpl24, Rpl3l, n-R5s197, Mrpl12, Mrps12, Rpl23a, Rps18, Rps24, Mrpl55, Rpl39l, Mrpl1,
Mrps15, Rpl37a, Mrpl48, Rpl35a, n-R5s102, Mrpl40, Mrpl3, Mrps14, n-R5s210, Rps14, Rpl12, Rpl13, Mrpl2, Mrps23, Gm6133, Rps10, Rps21, Mrps11, mt-Rnr2, Mrpl19, Rpl18, Mrps18b, Mrpl20, Rsl24d1, Mrpl39,
Mrpl23, Mrpl43, Mrpl14
